Organism: Homo sapiens
Source: miEAA, miRWalk Diseases mature

microRNAs (3):
- hsa-miR-1226-3p
- hsa-miR-203a-3p
- hsa-miR-223-3p

microRNA set: Hematologic Neoplasms
